Behçet disease
Homo sapiens, Orphanet rare diseases and associated genes

A rare, chronic, relapsing, multisystemic vasculitis characterized by mucocutaneous lesions, as well as articular, vascular, ocular and central nervous system manifestations.

Identifier: ORPHA:117
Parent terms: is a Inflammatory and autoimmune disease with epilepsy; is a Autoinflammatory syndrome with skin involvement; is a Non-genetic systemic disease with glomerulopathy as a major feature; is a Systemic diseases with anterior uveitis; is a Systemic diseases with posterior uveitis; is a Systemic diseases with panuveitis; is a Predominantly large-vessel vasculitis; is a Unclassified autoinflammatory syndrome; is a Unclassified autoinflammatory syndrome of childhood

Associated genes (15):
- IL12A-AS1 (IL12A antisense RNA 1): major susceptibility factor, PMID:26097239
- IL10 (interleukin 10): major susceptibility factor, PMID:20622878 PMID:26015771
- CCR1 (C-C motif chemokine receptor 1): major susceptibility factor, PMID:26097239
- C4A (complement C4A (Chido/Rodgers blood group)): major susceptibility factor, PMID:23918728
- TLR4 (toll like receptor 4): major susceptibility factor, PMID:23633568
- IL23R (interleukin 23 receptor): major susceptibility factor, PMID:23633568
- HLA-B (major histocompatibility complex, class I, B): major susceptibility factor, PMID:20622878
- STAT4 (signal transducer and activator of transcription 4): major susceptibility factor, PMID:23001997 PMID:26097239
- FAS (Fas cell surface death receptor): major susceptibility factor, PMID:26136352
- KLRC4 (killer cell lectin like receptor C4): major susceptibility factor, PMID:26097239
- IFNGR1 (interferon gamma receptor 1): major susceptibility factor, PMID:33393726
- ERAP1 (endoplasmic reticulum aminopeptidase 1): major susceptibility factor, PMID:26097239
- UBAC2 (UBA domain containing 2): major susceptibility factor, PMID:21918955 PMID:22455605
- IL12A (interleukin 12A): major susceptibility factor, PMID:25799145
- MEFV (MEFV innate immunity regulator, pyrin): major susceptibility factor, PMID:23633568
